Virus-Host PPI P-HIPSTer 2020
Organism: Homo sapiens
Source: Enrichr
Each entry lists human proteins that interact, or are predicted to interact, with a virus or viral protein.

## Human adenovirus 64 hexon protein
Genes: RB1, RBL1, RBL2, ROCK1, FGG

## Human adenovirus 65 L3 pVI
Genes: YWHAG, YWHAE, YWHAB, YWHAQ, SFN, YWHAZ, YWHAH

## Human adenovirus 65 L2 pVII
Genes: YWHAG, YWHAE, YWHAB, YWHAQ, SFN, YWHAZ, YWHAH

## Human adenovirus 65 L2 pV
Genes: YWHAG, YWHAE, YWHAB, YWHAQ, SFN, YWHAZ, YWHAH

## Human adenovirus 65 L4 100K
Genes: YWHAG, YWHAE, YWHAB, YWHAQ, SFN, YWHAZ, YWHAH

## Human adenovirus 65 L3 hexon
Genes: RB1, RBL1, RBL2, ROCK1, FGG

## Human adenovirus 66 terminal protein precursor (gene: E2B)
Genes: YWHAG, YWHAE, YWHAB, YWHAQ, SFN, YWHAZ, YWHAH

## Human adenovirus 66 minor core protein (gene: L2)
Genes: YWHAG, YWHAE, YWHAB, YWHAQ, SFN, YWHAZ, YWHAH

## Human adenovirus 66 hexon (gene: L3)
Genes: RB1, RBL1, RBL2, ROCK1, FGG

## Human adenovirus 67 L2 pV
Genes: YWHAG, YWHAE, YWHAB, YWHAQ, SFN, YWHAZ, YWHAH

## Human adenovirus 67 L2 pVII
Genes: YWHAG, YWHAE, YWHAB, YWHAQ, SFN, YWHAZ, YWHAH

## Human adenovirus 67 L4 100K
Genes: YWHAG, YWHAE, YWHAB, YWHAQ, SFN, YWHAZ, YWHAH

## Human adenovirus 68 19.3 kDa MHC class I antigen-binding glycoprotein precursor (gene: E3)
Genes: SRC, STAT1, STAT3, ARHGEF4, TERF1, GRB2, TERF2, ESR1

## Human adenovirus 68 minor core protein (gene: L2)
Genes: YWHAG, YWHAE, YWHAB, YWHAQ, SFN, YWHAZ, YWHAH

## Human adenovirus 68 protein VII precursor (gene: L2)
Genes: YWHAG, YWHAE, YWHAB, YWHAQ, SFN, YWHAZ, YWHAH

## Human adenovirus 68 DNA polymerase (gene: E2B)
Genes: NME7, UBC, SUMO2, NME8, CDK2, NME6

## Human adenovirus 68 terminal protein precursor (gene: E2B)
Genes: YWHAG, YWHAE, YWHAB, YWHAQ, SFN, YWHAZ, YWHAH

## Human adenovirus 7 E3 gp19K
Genes: SRC, STAT1, STAT3, ARHGEF4, TERF1, GRB2, TERF2, ESR1

## Human adenovirus 7 V
Genes: YWHAG, YWHAE, YWHAB, YWHAQ, SFN, YWHAZ, YWHAH

## Human adenovirus 7 hexon
Genes: RB1, RBL1, RBL2, ROCK1, FGG

## Human adenovirus 7 pTP
Genes: YWHAG, YWHAE, YWHAB, YWHAQ, SFN, YWHAZ, YWHAH

## Human adenovirus 71 V core protein (gene: L2)
Genes: YWHAG, YWHAE, YWHAB, YWHAQ, SFN, YWHAZ, YWHAH

## Human adenovirus 71 E4 control protein orf3 (gene: E4)
Genes: SRC, PFAS, STAT1, STAT3, GRB2, ESR1

## Human adenovirus 71 hypothetical protein
Genes: YWHAG, YWHAE, YWHAB, YWHAQ, SFN, YWHAZ, YWHAH

## Human adenovirus 71 hexon-assembly protein (gene: L4)
Genes: YWHAG, YWHAE, YWHAB, YWHAQ, SFN, YWHAZ, YWHAH

## Human adenovirus 71 VII core protein (gene: L2)
Genes: YWHAG, YWHAE, YWHAB, YWHAQ, SFN, YWHAZ, YWHAH

## Human adenovirus 7d2 19.3 kDa MHC class I antigen-binding glycoprotein precursor (gene: E3)
Genes: SRC, STAT1, STAT3, ARHGEF4, TERF1, GRB2, TERF2, ESR1

## Human adenovirus 7d2 hexon (gene: L3)
Genes: RB1, RBL1, RBL2, ROCK1, FGG

## Human adenovirus 7d2 DNA polymerase (gene: E2B)
Genes: UBC, PHKG2, NME8, NME6, GRB2, VCAM1

## Human adenovirus 7d2 minor core protein (gene: L2)
Genes: YWHAG, YWHAE, YWHAB, YWHAQ, SFN, YWHAZ, YWHAH

## Human adenovirus 7d2 terminal protein precursor (gene: E2B)
Genes: YWHAG, YWHAE, YWHAB, YWHAQ, SFN, YWHAZ, YWHAH

## Human adenovirus B3 E2B pTP (gene: E2B)
Genes: YWHAG, YWHAE, YWHAB, YWHAQ, SFN, YWHAZ, YWHAH

## Human adenovirus B3 L2 protein pV (gene: L2)
Genes: YWHAG, YWHAE, YWHAB, YWHAQ, SFN, YWHAZ, YWHAH

## Human adenovirus B3 E3 gp19-kDa (gene: E3A)
Genes: SRC, STAT1, STAT3, ARHGEF4, TERF1, GRB2, TERF2, ESR1

## Human adenovirus Chiba_E086/2012 pVI (gene: L3)
Genes: YWHAG, YWHAE, YWHAB, YWHAQ, SFN, YWHAZ, YWHAH

## Human adenovirus Chiba_E086/2012 pV (gene: L2)
Genes: YWHAG, YWHAE, YWHAB, YWHAQ, SFN, YWHAZ, YWHAH

## Human adenovirus Chiba_E086/2012 pVII (gene: L2)
Genes: YWHAG, YWHAE, YWHAB, YWHAQ, SFN, YWHAZ, YWHAH

## Human adenovirus Chiba_E086/2012 55K (gene: E1B)
Genes: YWHAG, YWHAE, YWHAB, YWHAQ, SFN, YWHAZ, YWHAH

## Human adenovirus Chiba_E086/2012 DNA polymerase (gene: E2B)
Genes: APP, RB1, BAG3, SUMO2, TERF1

## Human adenovirus Chiba_E086/2012 100K (gene: L4)
Genes: YWHAG, YWHAE, YWHAB, YWHAQ, SFN, YWHAZ, YWHAH

